# renal tubular dysfunction

Organism: Homo sapiens
Source: Harmonizome dataset HPO Gene-Disease Associations
Set type: phenotype
Association: gene-phenotype associations by mapping disease genes to disease phenotypes
Measurement: association by data aggregation

Genes (31):
- CLDN16 (claudin 16)
- COX6B1 (cytochrome c oxidase subunit 6B1)
- COX20 (cytochrome c oxidase assembly factor COX20)
- TACO1 (translational activator of cytochrome c oxidase I)
- VIPAS39 (VPS33B interacting protein, apical-basolateral polarity regulator, spe-39 homolog)
- NOTCH2 (notch receptor 2)
- COA5 (cytochrome c oxidase assembly factor 5)
- COX14 (cytochrome c oxidase assembly factor COX14)
- JAG1 (jagged canonical Notch ligand 1)
- ATP7B (ATPase copper transporting beta)
- RMND1 (required for meiotic nuclear division 1 homolog)
- CA2 (carbonic anhydrase 2)
- PEX19 (peroxisomal biogenesis factor 19)
- PET100 (PET100 cytochrome c oxidase chaperone)
- ALDOB (aldolase, fructose-bisphosphate B)
- SLC34A3 (solute carrier family 34 member 3)
- VPS33B (VPS33B late endosome and lysosome associated)
- FN1 (fibronectin 1)
- PC (pyruvate carboxylase)
- UQCC2 (ubiquinol-cytochrome c reductase complex assembly factor 2)
- SLC4A1 (solute carrier family 4 member 1 (Diego blood group))
- SLC2A2 (solute carrier family 2 member 2)
- ATP6V0A4 (ATPase H+ transporting V0 subunit a4)
- FASTKD2 (FASTK mitochondrial RNA regulator 2)
- PHEX (phosphate regulating endopeptidase X-linked)
- ATP6V1B1 (ATPase H+ transporting V1 subunit B1)
- SLC4A4 (solute carrier family 4 member 4)
- FBXL4 (F-box and leucine rich repeat protein 4)
- CPT1A (carnitine palmitoyltransferase 1A)
- OCRL (OCRL inositol polyphosphate-5-phosphatase)
- COX10 (cytochrome c oxidase assembly factor heme A:farnesyltransferase COX10)

Link: http://compbio.charite.de/hpoweb/showterm?id=HP:0000124
